Organism: Mus musculus
Source: TFLink, small- and large-scale evidence

Targets (54):
- Fev (FEV transcription factor, ETS family member)
- Fmc1 (formation of mitochondrial complex V assembly factor 1)
- Rps10 (ribosomal protein S10)
- Sema3a (sema domain, immunoglobulin domain (Ig), short basic domain, secreted, (semaphorin) 3A)
- Rps8 (ribosomal protein S8)
- Rpl5 (ribosomal protein L5)
- Hoxa9 (homeobox A9)
- Rmi1 (RecQ mediated genome instability 1)
- Tmem176a (transmembrane protein 176A)
- Nphs2 (nephrosis 2, podocin)
- Skida1 (SKI/DACH domain containing 1)
- Rpl32 (ribosomal protein L32)
- Rpl11 (ribosomal protein L11)
- Rps14 (ribosomal protein S14)
- Gtf3c6 (general transcription factor IIIC, polypeptide 6, alpha)
- Tph2 (tryptophan hydroxylase 2)
- Tle1 (transducin-like enhancer of split 1)
- Tle4 (transducin-like enhancer of split 4)
- Marcks (myristoylated alanine rich protein kinase C substrate)
- Ppm1b (protein phosphatase 1B, magnesium dependent, beta isoform)
- Tmem176b (transmembrane protein 176B)
- Ankrd10 (ankyrin repeat domain 10)
- Hnrnpk (heterogeneous nuclear ribonucleoprotein K)
- H3c2 (H3 clustered histone 2)
- Ddx39b (DEAD box helicase 39b)
- Rpl13 (ribosomal protein L13)
- Nf1 (neurofibromin 1)
- Ttc32 (tetratricopeptide repeat domain 32)
- Wnt1 (WNT family member 1)
- Gtpbp1 (GTP binding protein 1)
- Jazf1 (JAZF zinc finger 1)
- Eif4g3 (eukaryotic translation initiation factor 4 gamma, 3)
- Marf1 (meiosis regulator and mRNA stability 1)
- Med22 (mediator complex subunit 22)
- Rbm25 (RNA binding motif protein 25)
- Rps17 (ribosomal protein S17)
- Rps6 (ribosomal protein S6)
- Tbx18 (T-box18)
- Tmem259 (transmembrane protein 259)
- Cct4 (chaperonin containing TCP1 subunit 4)
- Eef2 (eukaryotic translation elongation factor 2)
- Pax2 (paired box 2)
- Knl1 (kinetochore scaffold 1)
- Eif3f (eukaryotic translation initiation factor 3, subunit F)
- Rpl17 (ribosomal protein L17)
- Atg10 (autophagy related 10)
- Ube2i (ubiquitin-conjugating enzyme E2I)
- Csnk1d (casein kinase 1, delta)
- Sh3gl1 (SH3-domain GRB2-like 1)
- Rpl7a (ribosomal protein L7A)
- Rhobtb1 (Rho-related BTB domain containing 1)
- Tle6 (transducin-like enhancer of split 6)
- Fgf8 (fibroblast growth factor 8)
- Hexim1 (hexamethylene bis-acetamide inducible 1)

Transcription factor: Lmx1b (LIM homeobox transcription factor 1 beta)
